# regulation of pgc-1a

Organism: Homo sapiens
Source: Harmonizome dataset Biocarta Pathways
Set type: pathway
Association: protein-pathway associations from curated pathways
Measurement: association by literature curation

Genes (20):
CAMKK1, PPP3CA, HDAC5, YWHAH, MEF2D, CAMK2G, PPARA, CAMK2D, BORCS8-MEF2B, MEF2C, CAMK2B, MEF2A, PPP3CC, CAMK4, SLC2A14, PPP3CB, CAMK2A, ESRRA, CAMKK2, PPARGC1A

Link: http://cgap.nci.nih.gov/Pathways/BioCarta/h_pgc1aPathway
